Organism: Drosophila melanogaster
Source: FlyBase gene groups

Members (2):
- Stt3B (Catalytic subunit 3B of the oligosaccharyltransferase complex)
- Stt3A (Catalytic subunit 3A of the oligosaccharyltransferase complex)

Gene group: Oligosaccharyltransferases (OLIT)
Identifier: FBgg0001297
Parent terms: subgroup of Hexosyltransferases (HEXT)
